# positive regulation of glutamate neurotransmitter secretion in response to membrane depolarization (GO:0061646)

Organism: Mus musculus
Source: miEAA, GO Annotations indirect mature

microRNAs (2):
mmu-miR-24-3p mmu-miR-149-5p
